Organism: Arabidopsis thaliana
Source: Gene Ontology annotations
Aspect: cellular component
Evidence codes: IBA biological aspect of ancestor

Genes annotated directly: part of, IBA (10):
AT5G49305, IMPA-1, IMPA-2, IMPA-4, IMPA-5, IMPA-6, IMPA-7, IMPA-8, IMPA-9, MOS6

GO term: NLS-dependent protein nuclear import complex
A dimer consisting of an alpha and a beta-subunit that imports proteins with an NLS into the nucleus through a nuclear pore.
Identifier: GO:0042564
Parent terms: is a nucleocytoplasmic transport complex
